Organism: Homo sapiens
Source: Harmonizome dataset GO Biological Process Annotations 2015 (part 1 of 2)
Set type: biological process

Genes (3635):
POU6F1, INIP, CCNE1, ILF3, DUX4L4, SIRT7, RECQL5, PABPC1, PER3, SNAPC2, CREBZF, PRPF3, SNRPF, EIF4A2, MED26, NCOR2, KLHL31, ZMIZ1, MCMDC2, ZNF302, ASXL1, SLX4, CSDC2, CHRAC1, ZNF674,
KLF15, FOXB1, NOP56, RLIM, QTRT1, BYSL, SRSF11, RBM3, FOXL1, RPP30, ZNF740, ZNF485, ZNF432, CNOT1, TP53INP2, CCNK, DMRTB1, GTF2E2, YBX3, SIX5, RPL21, EXOSC9, ZNF264, TRMT13, ZBTB48,
ZBTB12, TBX4, DNMT1, POLR1B, TWIST2, GSPT2, ZBTB10, MMS22L, EIF4A1, WDR33, LIN28B, BCLAF1, TRAF7, UBE2N, RAD21, YAF2, ATOH1, PBX4, RPS27A, ZNF286B, RPS13, TCEANC, LRRFIP1, HOXD1, RRM2,
EIF2AK2, FOXN4, FEZF2, MYNN, MED15, ZNF497, ZNF169, IRF4, ZNF583, ZCCHC12, TEAD1, ZNF648, ZBTB11, ZNF224, POU3F4, UBE2NL, SAP30L, ZNF664, CBX8, ZNF326, ZNF729, SMARCA4, IRF3, PRPF39, URI1,
CUX2, BARX1, GPER1, PRPF18, RBM10, ZNF727, RPLP0, RPL28, NSMCE4A, TRIT1, ADAD1, PBX2, PHF21A, ZNF319, ZNF514, UBL5, RRN3, LHX2, NFE2L1, TDRD6, ABLIM3, HBP1, KAT2A, TYW1B, FLI1,
LSM4, NACC1, BRCA1, CSNK2A2, PAX5, CTU1, ELK4, POLR2L, NKX6-1, MBD3L1, SP1, SGF29, LIN28A, MEAF6, RBMY1E, SOX10, ZIK1, CCNT2, NOP2, ARID1B, AIFM1, POU2AF1, PRPF38A, ZNF451, BCORL1,
ZNF112, BANF1, LRIF1, RBFA, ZNF444, ASZ1, HMX1, SALL3, NSUN5, BIRC5, PCGF2, BATF2, ZNF594, TAL1, ZNF418, KDM4D, MAFK, ZNF33B, WRNIP1, FZR1, NR1D2, NYNRIN, TOPBP1, RBM6, HNRNPH1,
RIPPLY1, H2AB1, GMEB1, ATXN2, LPXN, RTRAF, MXD1, KLF12, SNRPA, NUDT21, PSPC1, SCRT1, FANCD2, CWC22, RPS2, NCOA2, PPP2CA, XRCC3, MCM9, HOXC5, MSH4, SMG7, NOTCH2, AHRR, SESN2,
RPS8, ELL3, MAML1, ZNF100, GTF2H4, COPS2, TFDP1, DCP2, DNAJC2, HDAC1, APOBEC3F, FOXE1, NCBP1, GLIS2, PAIP1, DHX35, HOMEZ, N4BP2, RRP36, TDP2, ISX, SKIC8, TAF6L, ZNF607, MYF6,
SLBP, SS18L1, ZNF805, ZCCHC8, EPRS1, CELF6, ADRA1D, GATA6, MED19, ZNF25, NOL9, POLR3K, LSM6, JAZF1, DUX1, STAT4, PUF60, HOXB6, FOXD1, FIP1L1, GPBP1, SOX11, CDYL, NIFK, ZNF544,
SAMTOR, LSM10, HELB, ELOF1, HOXA10, ZBTB20, BRDT, MTERF4, BRD3, ZNF835, ZFYVE26, HDAC8, NFATC2, UTP20, ZNF84, E2F2, TEAD4, RUNX1, ZNF653, KIF22, RPLP1, EXOSC6, VSX1, TAF5L, RAD54L,
ELK3, NUP93, ZNF616, ESR2, VIPAS39, GTPBP3, PCNA, ATN1, FOXN2, HOXA1, EME2, ATF6B, HIC2, ZNF875, MRM3, SPIDR, PPIL3, FOXD4, ELOA3BP, NOP10, AEN, GTF2I, POLR3GL, RUNX3, RDM1,
SMC3, SRFBP1, ZNF677, CIC, MOCS3, ZNF397, POLR3D, ZNF799, DXO, SIX3, ZFP64, HDAC5, ZKSCAN1, ZBTB24, SETX, HEATR1, ING5, UTP11, NR2C2, TYW2, TLE4, TBPL1, RBM22, NANOG, ESRRG,
DPRX, ZNF443, ZNF75A, FANCG, MED1, MYF5, TUT4, SETD1B, FARSA, TRMT11, EPC1, CLNS1A, ZNF214, CEP164, PER2, SYCE3, HORMAD1, ZBTB32, GSX1, EFCAB6, ASF1A, PTCD1, RALY, TCF25, MZF1,
MXD4, SCRT2, TGS1, ZNF626, ZNF611, GABPB2, ZNF442, POLR1G, ZNF347, SETMAR, NCAPD2, RPP38, RAX2, ZNF248, NPM3, ZNF891, INTS3, SPO11, GINS1, FANCF, NUP35, HNRNPA1L2, LAS1L, SP7, NRF1,
PARP14, OLIG2, ZNF2, ATG5, SALL1, RCL1, ZIM2, ZNF250, ZNF675, PNRC2, ASH1L, LHX8, MITF, ECD, TRMT5, DBR1, ZNF532, YY1, HOXD4, PUS7L, PPARG, NCOA7, NT5E, MRE11, EID3,
SMYD2, BIRC2, PNPT1, ZNF18, RAD9B, CELF4, FKBP6, BRWD1, KPNA1, DDX5, SIRT1, FBH1, ZXDA, ZNF468, RSF1, KDM4E, ABL1, RAG2, ZNF408, UVRAG, XPC, PARS2, PATL1, MED21, ZNF197,
ATOH8, ORC4, ZNF410, ZFPM2, MGME1, MPHOSPH8, CDK1, JUN, ZNF597, PWP1, FANCC, LARP7, PIWIL2, ZMYND11, ZNF771, ZNF571, MECOM, ZNF227, PTF1A, KMT5A, HOXC4, PIWIL1, NFIA, SARS1, RBM23,
ZBTB3, SAP25, ZSCAN22, PTTG1, DEAF1, POLQ, XRCC2, TSR2, ZNF735, ARID3B, HES3, PRPF4, CHD8, ZNF14, CREBRF, NBN, HOXB8, MCM8, TBX2, NUP98, RPL22, NSRP1, FOXG1, RFX1, TCEAL3,
RPL19, THRSP, ZNF280D, ZKSCAN8, ZFHX2, HES7, ZNF707, SNRNP40, PAXX, ZFP28, PHF3, RAE1, TRIP13, MYOD1, PIAS3, CHAF1B, ZNF773, MEIS2, TARS1, KASH5, PPRC1, ZNF286A, MSL3, METTL14, MED20,
PRPF40A, ZNF558, ZNF212, ZNF107, CELF5, BUD23, RPS11, MAML2, TDG, ABT1, CIPC, WAC, YARS1, BHLHA15, FOXD4L5, PRDM6, ZC3H12B, ZNF823, MXI1, ERF, SOX13, ZNF467, ZSCAN5B, NELFE, ATP1B4,
MYT1, RAD23A, ZNF774, ZNF486, AFF2, NFKBIZ, VPS72, MCM4, IGHMBP2, OSR1, ZNF596, TAF1D, GATA1, PPARGC1B, TADA3, RPL23, AXIN2, ZNF383, GRHL2, TRMT61B, TLE5, ZNF614, HOXB3, TK1, NKX2-5,
UBE2V2, RPL18A, ABCE1, ESCO2, RRP7A, NPAS3, ZNF878, ZNF577, RBM26, LRPPRC, RORC, ZSCAN25, FERD3L, ENDOG, CDCA7L, PRKDC, SMARCA5, TENT4A, MED13L, ERG, EYA1, HOXC12, HOXC10, ZNF101, DPF2,
CRY1, ZNF787, USP9X, RRM2B, ZNF322, ZBTB44, ID3, PELP1, TRIP11, ATG16L2, CBX6, ATF7, MAFG, BTK, ZHX3, ZNF621, CINP, SRY, FOXD4L3, ARRB2, DUS1L, CCNT1, RASL11A, CIRSR, SREK1,
SATB2, ELF4, PCGF6, MPHOSPH6, RBM38, EOMES, CHD5, LBX2, ESRP1, PRM1, ZNF780A, NRIP1, PAX1, SCML2, HIPK1, MAFF, GTF2A1, SPZ1, SMARCAD1, NRIP2, E2F8, TMEM18, SRSF9, FRYL, SSX1,
KLF10, SMAD3, ARID1A, ZNF232, SUPV3L1, NAT14, HIF1AN, ZNF20, ZBTB26, EEF1D, PERM1, CDK2AP1, ZNF239, RBM20, ZNF222, PARP2, ZNF284, ARID4A, ZNF561, SSX5, EDRF1, POP7, H2AX, EAF1, RAD17,
ZNF565, NMI, INSM2, DBP, APLF, ZNF792, TRERF1, ZNF436, ZKSCAN4, HNF1A, ZNF331, PAWR, NUP88, ISG20L2, CASP3, PRDM5, TSC22D4, PBRM1, MYSM1, AR, POLD3, ZNF324, NOC2L, ZNF300, SREK1IP1,
RPL23A, ZNF500, KDM3A, ZNF667, SS18, KLF6, ZBTB1, NR1H3, AIRE, ZNF812P, HDAC6, POU5F2, APEX1, ZC3H3, PRPF38B, NUPR1, CLSPN, MED13, NSD3, CTBP1, DUS4L, RPS20, ATXN3L, RPS9, HNRNPK,
NACA, MSH6, TERF2, RXRA, ZNF519, ZBTB45, DYNLL1, UBE2D3, ZNF234, RAD18, IARS2, ERI1, LCMT2, RAD51D, ELP4, VAX2, TENT4B, GBX1, KHDRBS1, FOXP3, COMMD2, ZNF503, HMG20A, FAAP24, CHEK2,
ZNF221, PARP15, LSM1, ZFP69B, GEMIN2, PBX3, CREB5, ZNF181, MTO1, DACH2, LHX1, ZNF287, PAN3, HNF4A, TOP3B, UTF1, MAPK1, LAGE3, TAF3, CSNK1D, EHMT2, TBX1, BLM, KLF17, MED23,
FANCM, FOXE3, ZNF786, HENMT1, MED25, ADNP, CDC25C, MED16, NELFA, RFC2, NOL3, NR2E1, TCEA2, NOP58, ZSCAN9, MBD2, TAF13, LIN9, HOXA13, SARNP, RPUSD2, DNTT, IGFBP4, CSRNP3, HMGN5,
FUBP1, YY2, PRDM10, SMARCD3, RNASE8, SUGP1, ZNF560, PUS3, BCAS3, GINS4, ZNF649, ZNF625, MRPL12, RPL30, ZNF654, UPF2, ZBTB33, HIC1, APOBEC1, ZNF296, PHF5A, PRDM9, RBMY1D, TWIST1, CTBP2,
HNRNPL, METTL25B, NFIB, ZNF680, GLRX2, TRIM33, HES2, NR5A2, BRD2, POU2F2, RAG1, DIS3L, ZNF41, SOX1, IKZF3, FANCL, SUPT7L, DHX32, RBFOX2, ALKBH8, ZNF251, ZNF721, ZNF91, PSMC5, ZNF574,
PRIM1, ALYREF, SMC2, PRMT7, FANCI, RXRG, DBF4, SNIP1, CDCA7, CCNH, ZNF599, ETS2, ZNF69, ZFP41, SAFB, FOXD2, PBX1, STAT3, NKX2-8, PAX3, LPIN1, ZNF175, MAFB, MLXIP, EPAS1,
PCBP1, IMP4, RPS3A, POU2F3, TBX20, TET3, ZNF7, MMS19, EXOSC1, DVL1, REC8, WTIP, HOXB1, ETV5, ZNF586, PHF6, IRF2BP1, RFX8, PHF2, SOX6, POU4F2, RNASET2, POLR2C, ZNF80, BARHL1,
DNASE1L2, TAF11, PPP1R9B, CDK2, FOXS1, SAP30BP, PCGF1, TCEAL1, SBNO2, EYA4, ZNF737, HSF5, CAVIN1, FOXN3, CCAR2, THOC1, KLF2, POLR3C, ZNF236, ZNF569, MYPOP, DRG1, RBM11, HMGB1, KDM2B,
NGDN, HSF2, FANCB, HMG20B, SPHAR, SAP130, MCM6, ADAR, RPS27, TBX18, KAT7, DAPK3, TBX21, MTPAP, POLR1D, HERC2, RPL10, CIDEC, FOXK1, CAVIN4, ISG20, PLAG1, INTS9, SOX12, SF3B5,
ZNF726, EED, POLR2K, ZNF157, TET2, NSA2, PRPF31, RBPJL, PTBP3, ORC5, MCM5, APLP1, RFC3, TAF4B, STN1, ZC3H12C, FTO, FCF1, POLI, TDRD5, STRA8, POLE3, PRDM13, KANK2, EEF1E1,
NKX6-3, KMT2D, PYM1, ZNF384, HDGF, HOXB4, APOBEC3G, NASP, CPSF4, TTLL5, SWSAP1, PPWD1, MAP3K7, NPM1, SCAF1, SETD7, LOXL2, YBX2, NAP1L1, ZSCAN23, NEUROD2, RBM15B, ZNF736, TCEAL2, METTL15,
FANCA, MRTFB, TFAP2A, LIN54, TSR3, RPS14, PRDM12, SCMH1, HIVEP2, SMC5, APEX2, RPL32, ZMYM2, PHF1, CREB3, TARBP1, NOC4L, YAP1, FAAP20, PPA2, PRIMPOL, NFKBIB, TAF1B, ZNF148, SNW1,
SOX4, ZNF445, ZNF354B, COMMD8, TARS2, C1QBP, ZNF705A, TGIF1, ZXDB, TSSK6, POLR2J, ACAD8, SMC1A, GATB, ESF1, FOXN1, PMS1, HMGA1, ZNF304, WASL, RPS27L, SMC4, CDK5RAP1, RPRD1B, TAF5,
TCEA3, NR4A3, CDK9, NR6A1, TRMT9B, DUS2, ZBTB4, LHX4, HNRNPH2, TRIM27, SNU13, ATF1, DUXA, ZNF462, WTAP, RBPMS, ZFP37, SRSF6, RBM27, ZNF541, DMBX1, TFIP11, ZNF618, TAF9, PIWIL4,
DMRT3, TERF2IP, ZNF431, TCF7, NUP50, ZFX, TARBP2, TRUB1, DIMT1, PPIL1, ZNF71, MOV10, POLR3A, TOP1, ZNF490, YARS2, FEN1, SMAD9, ORC1, PRP4K, FOXR2, ZNF484, TRMT61A, ARGLU1, POLK,
RPS6, CGGBP1, HCFC1, SNRNP27, ARID5A, ZNF668, HOXA11, TFEC, LGALS3, HES6, RPL26, HMGB3, XRN1, EBF2, USP1, DDX41, TGIF2LX, ZNF267, ZSCAN30, SCAI, ZNF750, TATDN2, EXOSC8, ACTL6A, ZNF692,
SYMPK, SNRPA1, GPBP1L1, TP53RK, BRMS1, DDI2, EID1, ZNF280B, ZNF219, REC114, ZNF701, DARS2, HMGN1, TCF15, U2SURP, KDM1B, ATF2, CNOT11, RPL7A, ZSCAN1, EP300, MLX, CREM, ZNF223, SKOR1,
KDM4B, SNAI2, ZNF213, RPL39, HUWE1, FARSB, POLD2, EPC2, CEBPE, NKAP, DHX29, ZNF141, CENPU, NUP155, MAPK13, ERI3, CDCA5, EDC3, NEUROG1, EXOSC4, DCLRE1C, ZNF276, MED12, ASCC2, MBD3L4,
BCL11B, SF3A2, MED22, HIVEP3, RIOX1, CREBBP, MED4, RARB, ZNF638, PKN1, FIGLA, MCRS1, FDXACB1, RPL10A, SCAND3, ATXN7L3, ZNF35, NR4A2, CNOT12, INO80, SETD3, MPHOSPH10, SP3, MUTYH, CREB3L1,
RFXANK, RPL31, ZBTB25, SETSIP, MAD2L2, NOTCH3, PAX8, LPIN2, SLC2A4RG, LBX1, PTH, RPF2, UVSSA, PDX1, UCHL5, SAFB2, CITED4, GTF3C4, MCM3, PROX2, SSX7, PINX1, ZNF841, TTC5, ZNF605,
LRWD1, PROX1, NPAS4, DDX46, ACIN1, FOXD4L1, ZNF354C, BHLHA9, TEP1, RPL13, ZNF233, NEIL2, WWC1, PUSL1, EEPD1, ORC2, ING3, TEFM, TFAP2C, CTCF, MLLT3, DDX51, USB1, NOVA1, ZNF3,
HNRNPC, ZBTB9, ERN2, AIMP1, TPR, TRRAP, TBX5, REPIN1, FOXR1, SAP18, RBX1, TRMT44, TCEAL8, DDB1, SRA1, BARHL2, POU5F1, PRKAA2, BCL9L, RPL36, SNUPN, IMP3, CTCFL, CC2D1A, ZNF460,
NFE2, SAMD4B, ESX1, CNOT7, ZNF268, ZBTB46, WDR5, ZNF777, PRDM8, NSD1, RFX5, BMPR2, ZNF132, ZKSCAN7, NUP107, HDAC4, NOL8, PICK1, KHSRP, ELF5, HOXC13, CNBP, DDX17, PPP1R10, ZNF81,
PHF10, ZNF416, RNF2, RNASE4, ATM, HIVEP1, BATF, ZFP92, ZNF135, CIDEA, TAF1, ZNF782, PGR, H2AC25, ZKSCAN3, LHX6, SET, LMO2, MRM1, MSX1, DCLRE1A, PIAS2, ZBTB38, PPARA, MAGOH,
SFSWAP, LARS2, KANK1, MAP2K6, ZZZ3, NSUN2, MED12L, CCNO, HDGFL2, HUS1, COMMD10, DMRT1, MOV10L1, DENND4A, TADA1, KHDRBS3, ZNF114, NFYA, DHX38, VARS2, PAX4, KLHDC3, RBFOX1, ZNF430, PUS7,
RRP1B, STUB1, EIF3E, BAZ1B, ADRM1, ZNF160, GLI1, NAA15, APOBEC3C, FOXI3, ZNF778, TRNT1, RNF212, PUS10, ZNF480, ZNF273, HNF1B, BHLHE41, ZNF676, DQX1, ZNF775, RPL3L, ZNF502, EZH1, MND1,
TXNIP, COMMD6, SP2, ARRB1, RNMT, IGF1, MAMLD1, EGR1, ELL2, PGAP1, PRPF6, BNC2, HOXD3, ZNF121, PUS1, HES4, ESS2, GEMIN6, MAF, MEOX1, SEC14L2, RNASEH2A, IARS1, NKX2-1, NKX2-6,
DHX57, KMT5C, POLR2D, ZNF761, GATAD2A, ORC6, POLR3H, INTS6, CRX, ZNF398, ZSCAN18, ZBTB39, SAP30, FYRD1, SP100, BMPR1A, HIP1, TRIM71, KCTD1, RRP8, ZNF708, COMMD3, SMG5, KMT2B, ELP1,
CTNND2, ZNF883, BAHD1, RNF10, SNAI3, SNRNP48, ZNF85, SUV39H1, PHTF1, ZNF784, ZNF124, ZSCAN16, RPL3, HSD17B10, CDK8, DNAJC8, NR0B1, CHRNA4, ALKBH4, AEBP2, DNASE1L3, MEF2C, LARS1, EHMT1, NUP58,
SMYD1, MSC, KARS1, AARS1, FOXP2, MDC1, TRIP12, ZFP30, RNASEH2C, CXXC1, RNASEL, ZNF600, RPL14, PLAGL1, DPY30, GLI2, RIPPLY3, MBD4, TFEB, PTBP1, TCEAL4, SUPT5H, SRSF4, INTS7, INTS1,
INTS10, ZNF292, GTF3A, SMARCA1, RECQL4, ZNF23, NSMCE2, PABPC1L, ZNF785, ZNF90, KLF8, CCNL1, CDK13, MIER2, ZFHX4, TOP3A, PSMC3IP, SSB, PAF1, RBMS2, NSD2, SMARCD2, ZNF320, DNAJA3, POLR2A,
ERCC1, IKBKG, GTF2F2, MCM3AP, HSF1, DHX34, ZNF256, WDR48, PTCD2, NARS1, TBX19, NFIC, ZNF226, TYMP, ZNF493, COMMD7, RPAP1, MAF1, ZNF689, MLH1, ZNF229, UTP18, RBMX, SRSF5, PHRF1,
ZFAT, CYCS, E2F4, ZNF562, ZNF546, ICE1, CARF, RUVBL1, TRUB2, ZNF581, PES1, DHX30, POU4F1, ZNF479, ATR, NAB2, PQBP1, ZNF283, NME1, MESP2, RAD23B, WARS1, MTA2, PRR13, BTF3,
CNOT4, SIN3A, SMARCB1, UBB, USP28, ZNF566, RPS24, CPSF1, MBNL3, CELF2, ZNF696, ERCC5, SSRP1, ZNF844, TREX2, ELP2, DNTTIP2, ZNF549, TNFAIP1, ASCC3, CSTF1, SMAD2, UHRF1, GATA4, RRP1,
USP39, RFX6, CASZ1, CALCOCO1, XPA, ATXN1L, PNRC1, SOX8, FOXO1, FOXA3, ZNF575, PPIA, ETV4, POM121, ZNF337, TP63, CDC34, STAT6, HAND2, CNOT8, PHB1, DTX1, CRTC1, USF2, UBR5,
TEX12, VPS36, BTG2, HLX, CENPF, TRMT10A, ZNF521, SF3B3, BSX, PTGES3, GEMIN4, ATXN7, ASCL4, AAAS, MUS81, SUMO1, HIPK2, ZNF382, BCCIP, MYC, TAOK3, APTX, ZNF281, ATF3, CEBPZ,
AKAP8, AGO2, PCGF5, TCF4, ZSWIM7, FOXM1, ZNF43, OTUB1, ZNF343, PPP4R2, ZNF791, ZNF16, MED11, DMRTA1, FOSL2, BOP1, JADE1, NRL, SMARCA2, ATF4, EIF4B, ZNF140, PREB, EXOSC7, RPUSD3,
ZNF770, UXT, ZNF534, NUP37, ADARB1, CSRNP2, JARID2, KDM5C, RERE, ZNF215, SPIC, SMG6, NHP2, NOL11, GATA2, AIMP2, UTP4, BAZ2B, MGA, ZFP82, SCAND1, SALL4, DDX4, GNAS, SWI5,
ZNF641, MLF1, FOXL2, NOBOX, PADI4, DHX15, CHD7, RPS4Y1, ZNF280A, PITX3, CTDP1, RNPC3, POLR3B, RTF1, MAPK14, TCERG1, EWSR1, LIMD1, VIRMA, PRPF8, TCF7L1, PSIP1, TSEN54, NHLH2, TUT1,
TCP10L, ZNF699, SNRPE, FANCE, ZNF471, LMO3, POLR1E, OAS2, PKN2, NR3C2, RPS16, PDCD7, STAT5A, GTF3C5, DTD2, ZBTB16, DTX3L, MBD3L3, THRA, ZNF660, ZNF652, PA2G4, MED29, SATB1, CMTR1,
NFX1, MBTD1, ZNF557, DDX47, HSPA8, FHIT, AFF3, AZGP1, HIPK3, NUP188, KDM5B, ZRANB2, ZNF749, POLE2, MIDEAS, ATF7IP2, NFE2L3, TATDN3, RPUSD1, ZNF766, SIX1, SMAD4, RAD9A, CHD1, CSDE1,
MED30, IL33, NKX3-1, THOC2, RPL13A, LMX1B, HSPD1, PRDM14, TXK, PCBP2, ZNF230, MAPK11, TYW1, ZNF48, HNRNPD, EXD1, ZNF275, ZBTB35, HNRNPU, TBL3, XAB2, ARX, ZNF200, MTRR, MAGEA1,
ZNF763, XRCC1, ZNF548, ETV6, ZBTB8B, ZNF202, ZMAT5, ZNF768, SUB1, NEIL1, EID2B, HOXD11, CRTC3, ELOB, ADNP2, ETV3L, POLA1, PABPC4, MIER1, THAP7, KMT2E, ACTL6B, ZNF19, TDP1, FOSL1,
KDM8, PARP1, ESRP2, ESR1, HOXD13, ARID3C, REL, MYEF2, SHPRH, BACH2, TCEAL5, CWC27, SIRT2, GPATCH1, OGG1, ZC3H12D, TLE1, HELLS, EGR4, NEUROD1, ADAD2, SOX30, ZNF592, SCAF11, COL4A2,
RPL5, RNGTT, FOXA1, ALKBH3, NFKB2, NOP14, TEAD2, ZNF776, ZNF552, ENPP3, ZNF746, GTF2H1, DGCR8, SRSF3, CIB1, TBX15, FOXA2, MTERF1, ZNF567, CTNND1, ELOA2, ZNF454, ADAT1, WDHD1, ZNF610

Gene list: nucleic acid metabolic process
Any cellular metabolic process involving nucleic acids. (Gene Ontology, GO_0090304)
Link: http://amigo.geneontology.org/amigo/term/GO:0090304
